Disease: Hemifacial Myohyperplasia
Species: Rattus norvegicus
Database: Rat Genome Database disease ontology annotations
Identifier: DOID:9008475
Synonyms: Hypertrophy and asymmetry of the facial muscles
Parent terms: is a Facial Asymmetry
Evidence codes: ISO sequence orthology

Genes annotated directly (1):
- Pik3ca (phosphatidylinositol-4,5-bisphosphate 3-kinase, catalytic subunit alpha): ISO from OMIM; ISO from ClinVar PMID:25741868
